# GOMF_SUCCINATE_TRANSMEMBRANE_TRANSPORTER_ACTIVITY

Organism: Mus musculus
Source: MSigDB 2026.2.Mm, GO molecular function

succinate transmembrane transporter activity

Members (6):
Slc13a2, Slc13a3, Slc13a5, Slc25a10, Slc25a1, Slc16a1

Exact source: GO:0015141
